Organism: Homo sapiens
Source: DisGeNET, curated associations
Class: Disease or Syndrome

Associated genes (33):
- CRP (C-reactive protein): score 0.40; CTD; 2 papers
- IL6 (interleukin 6): score 0.40; CTD; 1 papers
- TNNI3 (troponin I3, cardiac type): score 0.40; CTD; 1 papers
- MMP9 (matrix metallopeptidase 9): score 0.39; CTD; 1 papers
- PAPPA (pappalysin 1): score 0.39; CTD; 1 papers
- TNF (tumor necrosis factor): score 0.38; CTD; 1 papers
- PON1 (paraoxonase 1): score 0.37; CTD; 1 papers
- TLR4 (toll like receptor 4): score 0.34; CTD; 1 papers
- HSPD1 (heat shock protein family D (Hsp60) member 1): score 0.32; CTD; 1 papers
- ITGB3 (integrin subunit beta 3): score 0.32; CTD; 1 papers
- FASN (fatty acid synthase): score 0.31; CTD; 1 papers
- TNNT2 (troponin T2, cardiac type): score 0.31; CTD; 1 papers
- ACTG1 (actin gamma 1): score 0.30; CTD; 1 papers
- ARHGDIB (Rho GDP dissociation inhibitor beta): score 0.30; CTD; 1 papers
- SERPINC1 (serpin family C member 1): score 0.30; CTD; 1 papers
- CAPZB (capping actin protein of muscle Z-line subunit beta): score 0.30; CTD; 1 papers
- CKB (creatine kinase B): score 0.30; CTD; 1 papers
- CKM (creatine kinase, M-type): score 0.30; CTD; 1 papers
- ENO1 (enolase 1): score 0.30; CTD; 1 papers
- GAPDH (glyceraldehyde-3-phosphate dehydrogenase): score 0.30; CTD; 1 papers
- PDIA3 (protein disulfide isomerase family A member 3): score 0.30; CTD; 1 papers
- GSN (gelsolin): score 0.30; CTD; 1 papers
- GSTP1 (glutathione S-transferase pi 1): score 0.30; CTD; 1 papers
- HSPA8 (heat shock protein family A (Hsp70) member 8): score 0.30; CTD; 1 papers
- LDHB (lactate dehydrogenase B): score 0.30; CTD; 1 papers
- PSMB1 (proteasome 20S subunit beta 1): score 0.30; CTD; 1 papers
- SOD2 (superoxide dismutase 2): score 0.30; CTD; 1 papers
- TPM4 (tropomyosin 4): score 0.30; CTD; 1 papers
- VCL (vinculin): score 0.30; CTD; 1 papers
- VIM (vimentin): score 0.30; CTD; 1 papers
- TUBB1 (tubulin beta 1 class VI): score 0.30; CTD; 1 papers
- TUBA1C (tubulin alpha 1c): score 0.30; CTD; 1 papers
- RAB7B (RAB7B, member RAS oncogene family): score 0.30; CTD; 1 papers

Disease: Acute Coronary Syndrome
UMLS: C0948089
